Gene list: antiinflammatory
Species: Homo sapiens
Database: Harmonizome dataset GeneRIF Biological Term Annotations
Set type: biological term
Association: gene-biological term associations from literature-supported statements describing functions of genes
Measurement: association by literature curation

Genes (319):
NPPB, CPB2, HRH4, TP53, RARRES2, LGALS1, KLF2, GRN, CRH, EP300, TNFSF13B, MAPT, MTOR, ITGB1, PTEN, IL22, IL1RN, SPHK1, DUSP1, PADI2, IL6R, CST3, SET, PIK3CG, MPO,
L1CAM, CXCL11, CCR6, ADIPOR1, SPP1, APOA4, SERPINA12, HSPA5, SOD3, CD14, STAT3, TRPC5, ITIH4, IFNB1, SELPLG, CD4, TLR4, IL32, CHUK, LTB4R2, ADIPOQ, CHRNA4, IFNG, S100A10, MS4A6A,
GPX2, STAT6, PTX3, IL6, NOS3, CX3CR1, MC1R, SOCS3, IL5, TLR2, P2RX3, VCAM1, CXCL16, SCGB1A1, ERG, CSF2RB, C5AR2, PLTP, FTO, AMBP, FLNB, HNF4A, TNFRSF11B, MAP3K7, P2RX1,
DDT, PIN1, TRPV1, MMP3, PDPK1, PRKAA2, TNFRSF6B, JUN, SELP, NLRP2, IGF1, SFRP5, INS, TWIST1, BMP7, IL10, VEGFA, IL2RA, PLA2G10, ITLN1, SIGLEC9, ICAM5, NR4A1, ADGRB1, MFGE8,
ACO1, SBNO2, BST2, PI4KA, DEFB103B, TET1, MRC1, SIRT1, ANXA1, SOCS1, PPARA, NR4A2, IGFBP3, IL13, ETV3, NLRP12, TNFSF10, NR1H3, TNFAIP6, GAS6, AGTR1, PLA2G7, TLR8, HSPE1, PROCR,
ENG, SPARC, CX3CL1, ALOX15, IL1R2, IL37, ADORA2A, GHRL, MIR126, PGR, APOE, MIR223, HSD3B2, HSPD1, TGFB1, MCL1, FGF7, DHCR24, ACE, SELE, NFKB1, HMOX1, IKBKG, CXCL10, IL6ST,
SMAD2, DEFB126, IKBKB, THBD, SMAD6, KRT18, PELI1, VIPR2, CCL22, CNR2, CASP3, LTF, CD40, TLR7, MMP2, S100A8, HMGB1, TNFRSF1B, MAPK14, FCGR2B, NLRP3, GSK3B, TXN, BDKRB1, TOLLIP,
COMMD1, CXCL13, PRTN3, PTK2, TNFSF13, PECAM1, ADAM17, IL11, FPR1, MUC1, CD180, CSF1, RAPGEF3, AHR, UCN3, FGF1, SERPINF1, PGLYRP3, CD46, CHRNB2, CYP19A1, HCAR2, CXCR5, NLRP10, PON1,
APOA2, CRP, MMP9, FASLG, CMKLR1, PPARD, ABCC3, HPGD, HIF1A, EDN1, NOD2, NR3C1, IL17A, IL12A, ESR2, HSD3B1, IL18R1, IL33R, CNR1, HSPA1A, SERPINA1, SERPING1, CTNND1, ABCC1, MIF,
VIP, PI3, SFTPA1, PLA2G2A, PPARG, LEP, TNF, AXL, RHOA, GKN1, C5AR1, SCARB1, IL1B, RELA, CCL2, IL27, CFTR, ITGA5, ZFP36, ADIPOR2, APEX1, RPSA, EPAS1, APP, TNFAIP3,
EGF, FGF2, APOA1, IL4, GCLC, FPR2, CXCL8, MEFV, CYLD, CD55, ABCA1, STAT1, CHRNA7, NLRP7, MIR146B, PDE4B, PIK3CA, SAA1, JAK2, TLR9, MED14, CD209, MIR21, CACNA1C, TSC22D3,
HNRNPD, NFE2L2, S1PR3, UCN, RIPK2, SLPI, CCR5, MAPK8, CYP2C9, HGF, ABCG2, SFTPD, ITGB7, PROC, SHH, FCGR3A, THBS1, ITGA4, PSEN1, NOS1, TRPC1, SLC17A9, IRF3, LTB4R, AKT1,
GDF15, ABCC4, TNFRSF8, BSG, CD163, HAMP, AGER, DUSP10, POMC, VCAN, PARP1, WNT5A, UCN2, IRF1, PTGS2, AIM2, CSF3, NR1H2, MME
